Organism: Homo sapiens
Source: ChEA3 tissue library, retina
Content: genes co-expressed with the factor in samples of this tissue

Co-expressed genes (300):
GLIS2, BOK, HSPG2, FNDC10, ZFP41, MGRN1, ARHGAP23, SELENON, ZNF865, GPC1, MED15, RNF208, HCFC1R1, PRR12, CDC42EP1, FZD1, AC018755.16, WIZ, NDST1, BMP1, MICALL1, SCX, ASB6, DAG1, ATG9A,
PACS1, SLIT3, EXT1, LRP1, SNX33, NEK6, MAPK7, PPP1R9B, SETD1A, RUSC2, PPP1R13L, OXTR, NFIC, LRP10, MEGF8, BCL9L, TMEM217, ABHD12, PLEKHM2, MAP7D1, ANTXR1, RNF26, AGRN, C17orf100, RP11-494K3.2,
MARK2, PLBD2, DAGLA, CRIM1, FHIP2B, SCAF1, ZMIZ2, PLCD3, PHLDB1, SKI, MAN2B2, NACC2, BCAR1, SH3RF2, CYTH3, KRT80, AP2A1, ATG2A, SEC16A, PGM5P4, COL4A4, CLSTN2, UBALD1, ARSI, MMP15,
CPTP, DGCR2, FGF2, ARHGAP1, TGFB2, CHERP, GLRB, DDAH1, MATN2, PLXNB2, ZDHHC8, ZNF503, SHB, MBOAT7, ANKRD2, CYSRT1, CAP2, MIB2, ZNF628, SETD1B, LATS2, PAM, PDGFC, C6orf132, LRFN3,
ZMAT3, TTYH3, IDUA, RNPEPL1, GNPTAB, GALNT2, EFEMP2, C10orf62, CASTOR1, COL8A1, FZD2, PLEC, NINJ1, CCDC80, SRC, PTPN23, RARA, TNS3, TBC1D9B, FAAP20, MGAT4B, MAP1S, NCOR2, INSYN2B, TIMP2,
RAB11FIP5, LAMB2, GIT1, MXD4, AGAP3, GNG12, CASKIN2, LRATD2, PRRT3, CCDC120, MYH9, CTSH, PPDPF, SYNPO, EVC, INPPL1, NHSL3, TADA3, AC234582.1, GATA6, SSH1, RARRES2, MAP2K7, CHPF, MLLT1,
ABCC1, CHPF2, PXDN, MRTFA, LTBP3, AC003958.1, KRT41P, CEACAMP11, LONRF2P1, RAI1, RELA, LRRC8A, SMAD6, TMEM259, ZNF579, CIC, RAVER1, CAPN5, NCSTN, LTBP2, ZC3H3, CD81, LGALS2, ZYX, SLC38A10,
PCNX3, FAT1, SLC35C1, SLC75A1, ANXA3, ABL1, P4HB, DRAM1, KIAA2013, SPEG, LOX, BCKDK, ENTREP3, SF3A2, ZBTB47, ITGB5, JPH2, DGKQ, CYP24A1, TMEM121, ZNF358, SLC12A4, CYB5R3, RAB5C, HSPB2-C11orf52,
PNPLA2, DOCK5, PDXK, POLD4, FSTL1, SDF4, RFX1, PPME1, CTF1, TMUB1, ORAI3, ZFPM1, INTS1, LRSAM1, TM9SF1, JMJD8, SORBS3, COL11A1, FURIN, HSPB2, ADAMTS5, ZBTB45, GRN, SEMA3C, RP11-640B6.1,
CLDN9, C22orf23, SLC39A13, TESK1, GASK1B, VSIR, PTGIS, FHL3, LUZP1, MOSPD3, MED25, ZNF444, FBXW5, AMTN, SH3GL1, NPBWR1, SORT1, FAM89B, PDGFRB, CDR2L, JUND, SLC2A6, CDC42BPB, FRAS1, PHETA1,
TES, PIEZO1, FBRS, WWC2, RP11-190A12.7, DDA1, SMPD1, PLPP4, PPARD, PIK3R2, NCKAP5L, ERCC2, GBGT1, PLPPR2, CANT1, ADAMTS12, ZNF575, NAA80, TRIM8, FBXO32, DMPK, LOXL1, SLC38A12, GBF1, DMRTA1,
B4GALT1, NUDT18, TMEM240, PRRC2A, ULK1, ATP13A3, PGM5, CHST3, CSNK1D, FNDC3B, ZNF580, DEAF1, ANKRD52, PLOD1, GLI4, TRAPPC1, PSG4, CELSR1, BBC3, DUSP23, CCDC9B, FRG1JP, ACTN4, ATOSB, AP3D1

Transcription factor: AHDC1 (AT-hook DNA binding motif containing 1)
